Gene list: abl1
Species: Homo sapiens
Database: Harmonizome dataset GeneRIF Biological Term Annotations
Description: ABL proto-oncogene 1, non-receptor tyrosine kinase. This gene is a protooncogene that encodes a protein tyrosine kinase involved in a variety of cellular processes, including cell division, adhesion, differentiation, and response to stress. The activity of the protein is negatively regulated by its SH3 domain, whereby deletion of the region encoding this domain results in an oncogene. The ubiquitously expressed protein has DNA-binding activity that is regulated by CDC2-mediated phosphorylation, suggesting a cell cycle function. This gene has been found fused to a variety of translocation partner genes in various leukemias, most notably the t(9;22) translocation that results in a fusion with the 5' end of the breakpoint cluster region gene (BCR; MIM:151410). Alternative splicing of this gene results in two transcript variants, which contain alternative first exons that are spliced to the remaining common exons. [provided by RefSeq, Aug 2014] (NCBI Entrez Gene Database, 25)
Set type: biological term
Association: gene-biological term associations from literature-supported statements describing functions of genes
Measurement: association by literature curation

Genes (12):
- MIR203A (microRNA 203a)
- ETV6 (ETS variant transcription factor 6)
- PARK7 (Parkinsonism associated deglycase)
- RCSD1 (RCSD domain containing 1)
- EWSR1 (EWS RNA binding protein 1)
- MIR29B1 (microRNA 29b-1)
- BCR (BCR activator of RhoGEF and GTPase)
- KIF1B (kinesin family member 1B)
- LCK (LCK proto-oncogene, Src family tyrosine kinase)
- MIR30A (microRNA 30a)
- ZMIZ1 (zinc finger MIZ-type containing 1)
- ABL1 (ABL proto-oncogene 1, non-receptor tyrosine kinase)
